microRNA set: atrial cardiac muscle tissue morphogenesis (GO:0055009)
Species: Homo sapiens
Database: miEAA, GO Annotations indirect mature

microRNAs (60):
- hsa-miR-1909-3p
- hsa-miR-297
- hsa-miR-520g-3p
- hsa-miR-574-5p
- hsa-miR-877-5p
- hsa-miR-658
- hsa-miR-335-5p
- hsa-miR-499a-3p
- hsa-miR-520h
- hsa-miR-190a-3p
- hsa-miR-6722-3p
- hsa-miR-670-5p
- hsa-miR-96-3p
- hsa-miR-4666a-5p
- hsa-miR-4501
- hsa-miR-3973
- hsa-miR-466
- hsa-miR-675-3p
- hsa-miR-6823-5p
- hsa-miR-4432
- hsa-miR-888-5p
- hsa-miR-6507-3p
- hsa-miR-603
- hsa-miR-5011-5p
- hsa-miR-3180-3p
- hsa-miR-6816-5p
- hsa-miR-329-3p
- hsa-miR-5589-3p
- hsa-miR-4789-3p
- hsa-miR-25-5p
- hsa-miR-1207-5p
- hsa-miR-486-3p
- hsa-miR-4781-5p
- hsa-miR-499b-3p
- hsa-miR-548u
- hsa-miR-6867-5p
- hsa-miR-181a-5p
- hsa-miR-4763-3p
- hsa-miR-198
- hsa-miR-8485
- hsa-miR-1228-5p
- hsa-miR-362-3p
- hsa-miR-3196
- hsa-miR-148b-3p
- hsa-miR-377-3p
- hsa-miR-7161-5p
- hsa-miR-3924
- hsa-miR-8070
- hsa-miR-567
- hsa-miR-4787-3p
- hsa-let-7b-5p
- hsa-miR-3180
- hsa-miR-2681-5p
- hsa-miR-6721-5p
- hsa-miR-342-5p
- hsa-miR-489-3p
- hsa-miR-3941
- hsa-miR-1277-5p
- hsa-miR-223-5p
- hsa-miR-200c-3p
